# Radial ray agenesis

Organism: Homo sapiens
Source: Enrichr library Rare Diseases AutoRIF ARCHS4 Predictions
Set type: genes associated with a disease
Resource: https://amp.pharm.mssm.edu/geneshot/

Genes (200):
PPARG, ICMT, FKBP10, PRSS12, DDR2, MYO1B, AJUBA, TRRAP, PTPRK, SLC2A10, HPX, SERPINH1, FEM1A, CTNNA1, KIRREL1, PXDN, ARHGAP39, SEPTIN10, IFT140, TMTC3, FKBP9P1, PTPRF, SLC39A14, CTNND1, SLC25A10,
TMEM98, LAMB1, PCSK6, ZNF493, KANK2, NFIC, NXN, PTK7, FZD7, CCDC14, HDLBP, MRC2, ABL1, ZCCHC14, FAM114A1, NFATC4, CALU, GSTA2, FLCN, EP400, NID1, ADGRA2, TICRR, SRGAP1, TEAD3,
ANTXR1, DLG5, ALDH7A1, TSKU, BCAR1, URB1, MST1, GTF3C1, C1S, TWIST2, PTK2, DAG1, RP11-329N22.2, JPT2, ESPL1, GAS1, TEAD1, CDC42BPB, WWC2, HMGA2, ARHGEF17, TJP1, ATP7B, DENND2B, PTPN13,
C1R, SNTB2, TEAD2, LGR4, EPHX1, ATF6, MXRA8, DZIP1L, MAT1A, DOCK1, POLR1A, ADAMTS1, ADGRA3, CFAP70, PTPRS, NEO1, NT5DC2, FKBP9, CFAP157, SCARF2, AMOTL1, IQGAP3, NUBPL, FANCD2, WDR90,
FGA, RP11-354K4.1, COL16A1, UACA, FSTL1, ADH6, KIAA1671, SNX33, FGB, SMAD6, VDAC1P8, PROS1, GCM1, EPHB4, HUWE1, COG8, RP5-928E24.4, ACACA, EXT1, VTN, HCFC1, DST, SALL4, MYH10, FBXO17,
AC008686.1, SMO, SH3PXD2A, EVC, ZBTB12, PLXNB1, NAV2, MAVS, ARK2C, COL18A1, UNC119B, ARHGAP35, INTS3, CELSR1, ENOSF1, PLAG1, PDGFRB, HERC2, LRIG3, GPC6, RAI14, TTL, FGFR1, FRAS1, CALD1,
KIF7, FZD5, MYO1C, COL27A1, GCN1, MPDZ, PHLDB1, ARHGEF10, C8A, C6, RRBP1, PRKDC, SHROOM3, LAMC1, PTGFRN, SPTBN1, NCKAP1, IPO5, APOC3, CBX2, LZTS2, AFDN, SH3BP4, CNOT12, COL4A5,
SLC12A4, IRS1, EFEMP2, FERMT2, ZNF578, GPX8, TANC1, C1orf198, PARVA, LRP6, TRIO, LAMB2, LPP, SH3D19, RHBDF1, CDH11, ADGRL2, YAP1, ADCY6, MYLK, SASH1, IBA57, SULT1A1, PTPN14, BAIAP2L1
